# epigenetic regulation of gene expression

Organism: Homo sapiens
Source: Harmonizome dataset GO Biological Process Annotations 2025
Set type: biological process
Association: gene-biological process associations from curated gene annotations
Measurement: association by literature curation

Genes (65):
PCID2, SIRT2, HDAC10, MACROH2A1, SUV39H2, HDAC5, SMYD5, HDAC3, ING3, CGGBP1, APP, METTL23, KMT2E, TRIM27, HIPK2, RNF2, HDAC1, METTL4, HDAC7, GLMN, COMMD3-BMI1, CHEK1, RNF8, BRCA1, EHMT2,
RNF168, MTA1, HDAC9, HDAC6, PHB1, EZHIP, PPHLN1, EPC1, ZNF335, MTF2, SDR16C5, CTCF, GPX1, HDAC11, H3C7, HDAC4, PHF1, MSL2, SIRT6, ALKBH1, DNMT3L, H1-8, UHRF1, PPM1D, LRIF1,
TDG, HEMK2, CREBZF, EZH2, EHMT1, TRIM37, SAMD7, MPHOSPH8, KDM1A, ALKBH4, MACROH2A2, TASOR, TFAP2C, PHF19, IFI16

Link: http://amigo.geneontology.org/amigo/term/GO:0040029
